# PMC6909129 F1

Organism: Homo sapiens
Source: Enrichr library PFOCR Pathways 2023
Set type: genes read from a pathway figure of a published paper
Resource: https://pfocr.wikipathways.org/

Genes (9):
CGAS, IL18, IRF3, IRF7, MYD88, NOD2, TLR4, TLR9, TRAF6

Study: PMC6909129
